tetrandrine
Homo sapiens, DSigDB

Evidence: ChEMBL activity

Targets (2):
- KDM4A (lysine demethylase 4A): Potency 50118.7 nM
- TP53 (tumor protein p53): Potency 31622.8 nM
